Gene set: NarGHI complex
Species: Homo sapiens
Database: Enrichr library Jensen COMPARTMENTS
Set type: proteins located in a subcellular compartment
Resource: http://compartments.jensenlab.org/

Genes (18):
CTNNBL1, MNT, NARS1, EAPP, XDH, MT-CYB, HCFC1, SMNDC1, CPSF4, NIT1, ATP12A, YME1L1, PSMA6, SLC16A8, ATP4A, NOC2L, AKR1C1, SUOX
